Drosophila athabasca: curated Gene Ontology annotations
Source: UniProt-GOA
Evidence codes: ISS sequence or structural similarity

mitochondrial inner membrane (cellular component, GO:0005743)
- mt:CoII (Cytochrome c oxidase subunit 2): located in, ISS

cytochrome-c oxidase activity (molecular function, GO:0004129)
- mt:CoII: enables, ISS
